# synapse pruning (GO:0098883)

Organism: Mus musculus
Source: miEAA, GO Annotations indirect mature

microRNAs (26):
mmu-let-7b-5p mmu-miR-149-5p mmu-miR-17-5p mmu-miR-181a-5p mmu-miR-27a-3p mmu-miR-27b-3p mmu-miR-30e-5p mmu-miR-329-3p mmu-miR-3470a mmu-miR-3473d mmu-miR-362-3p mmu-miR-466d-5p mmu-miR-466f-3p mmu-miR-466i-3p mmu-miR-466i-5p mmu-miR-466k mmu-miR-466l-5p mmu-miR-466m-3p mmu-miR-466o-3p mmu-miR-484 mmu-miR-532-3p mmu-miR-672-5p mmu-miR-673-5p mmu-miR-674-5p mmu-miR-694
mmu-miR-872-5p
